Set: LINC01257
Species: Homo sapiens
Database: Enrichr library lncHUB lncRNA Co-Expression
Set type: genes whose expression correlates most with the named gene across public RNA-seq samples
Resource: https://amp.pharm.mssm.edu/lnchub/

Genes (100):
METTL21A KMT2D PCIF1 SYNGAP1 ZNF660 ZNF439 UBASH3B PRDM11 SLC22A16 EMX2 MEIS1 FAM90A1 FBRSL1 TUT4 PBX2 MEX3A SBK3 PRTN3 BRD4 PTX4 LDB1 ZNF70 ANKRD60 WT1 TAS2R10
KLHL14 OR3A1 FAM180A ANKLE1 ZNF496 NR2F6 RUNX1T1 ZKSCAN8 FBXW8 CHERP EP400 ALS2 TGIF2 DIPK1B CIITA RBM14 SCML2 UBAP2L C20orf96 APEX1 SLC35E2A FAM171A2 RFX1 SYCP2L PASD1
ZNF512 BCORL1 FAM117A C1QTNF4 ZBTB12 GVQW3 ZNF679 PRSS57 ZNF142 OR3A2 SOX12 CD34 IGF2BP2 LHX1 ATXN2 FER1L5 ZNF503 SHANK1 DNMT3A ZNF709 CTCFL HTR6 RBM38 ZNF8 POU4F1
HCFC1 FZD2 PPDPFL CLDN6 AGBL5 PLEKHG2 ISYNA1 ZNF738 ZCCHC3 RAVER1 CIC DYRK1B NOL4L CLDN9 MPL ARID1A ZNF618 CTXN1 NTN3 ZMYM3 ZNF467 TNRC18 ZBTB46 EHMT2 MED12
